Organism: Mus musculus
Source: Alliance of Genome Resources disease annotations
Evidence codes: IEA electronic annotation; TAS traceable author statement

Associated genes (3):
- Fgfr1 (fibroblast growth factor receptor 1): implicated via orthology, IEA based on FGFR1 (Hsa)
- Gnrhr (gonadotropin releasing hormone receptor): implicated, TAS (Gnrhr<hh>) PMID:15625238 | implicated via orthology, IEA based on GNRHR (Hsa)
- Nsmf (NMDA receptor synaptonuclear signaling and neuronal migration factor): implicated via orthology, IEA based on NSMF (Hsa)

Disease: hypogonadotropic hypogonadism 7 with or without anosmia
A hypogonadotropic hypogonadism that has material basis in homozygous or compound heterozygous mutation in the GNRHR gene on chromosome 4q13, sometimes in association with mutation in another gene. No patients with anosmia have been reported.
Identifier: DOID:0090078
Synonyms: GNRHR-related condition; GNRHR-RELATED DISORDERS; HH7; idiopathic hypogonadotropic hypogonadism; IHH; ISOLATED CONGENITAL HYPOGONADOTROPIC HYPOGONADISM
Parent terms: is a autosomal recessive disease; is a hypogonadotropic hypogonadism
